# CSNK1A1 (casein kinase 1 alpha 1)

Organism: Homo sapiens
Source: KEA3, GTEx.coexp library
Content: genes co-expressed with the kinase across GTEx samples

Co-expressed genes (300):
ACBD3, ACOX3, ACTR3, AEBP2, AFG2B, AJUBA, ALDH3B2, ALG11, AMMECR1, ANXA2, AP3B1, AP4E1, APLF, AQP3, AQR, ARF6, ARL5A, ASCC3, ATP10D, ATP7A, BARD1, BCL9L, BICD2, BLZF1, BMAL2,
BNIPL, BTF3, C6orf132, CAPNS2, CARD14, CAST, CD109, CD44, CDCA4, CDCP1, CDK7, CDYL, CENPP, CERS3, CLCA2, CLINT1, CNOT12, CORO1C, CPNE3, CRYBG1, CRYBG2, CTTNBP2NL, CWH43, DAAM1, DCTN5,
DDX21, DDX6, DHX15, DHX29, DHX8, DR1, DSC3, DSG3, DSP, DUSP11, EEA1, EGFR, EIF2S1, EIF3A, EIF4A1, EIF5A, EIF6, EPHX3, ETF1, ETV3, EVPL, FASTKD2, FBXO28, FCF1, FRMD6,
FRRS1, FZD6, G3BP1, GALNT1, GAR1, GJB5, GLRX3, GLTP, GNAI3, GNB4, GNG12, GNL2, GPR157, GPR87, GRHL1, GRHL3, GSDMC, GTF3C4, HEATR1, HES2, HMGXB4, HNRNPAB, HOXA1, IARS2, IGSF3,
IL20RB, IL36R, IPPK, IQGAP1, IRF6, ITPRIPL2, IVL, JUP, KCTD9, KLF3, KLF5, KLF8, KLK11, KLK8, KPNA6, KRR1, KRT5, LAD1, LINC00640, LINC02595, LMNA, LRRC42, LRRC8E, LTB4R2, LTV1,
LY6D, LYPD3, MAST4, MCMBP, MEAK7, MED1, METTL8, MID2, MIPEP, MPP7, MTAP, MYC, MYOF, NAA15, NCCRP1, NCK1, NECTIN4, NFAT5, NFE2L2, NIP7, NIPAL1, NLRX1, NMU, NOM1, NOP14,
OXSR1, PA2G4, PALB2, PARD3, PBDC1, PBRM1, PDS5A, PERP, PGLYRP3, PGM2, PIGN, PITPNB, PKP3, PLEKHN1, PLIN3, PLP2, POLR1F, PPL, PPP1R13L, PPP2R2A, PPP2R5E, PPP4R1, PPRC1, PRICKLE3, PRPF40A,
PSMD5, PSME3, PTK6, PTPN14, PUM3, PUS7, PWP1, RAB10, RAB11A, RAB25, RAB38, RAB3GAP1, RAD23B, RAET1E, RALBP1, RARG, RARS1, RCOR1, REXO2, RHOV, RIOK1, RND3, RNF169, RNF225, RNH1,
RRAGC, RRM1, SACK1B, SACK1C, SACK1G, SCEL, SCYL2, SEC23IP, SEC24B, SEPTIN10, SERBP1, SERPINB2, SERPINB5, SERPINB8, SERTAD2, SF3B3, SFN, SH3GL1, SLAIN2, SLC10A6, SLC25A43, SLC30A6, SLC35F2, SLC38A2, SLC61A1,
SLC7A1, SLK, SMU1, SOWAHC, SPTLC1, SPTY2D1, SRFBP1, SRP72, STAG1, STK24, STX17, SULT2B1, SYNCRIP, SYPL1, TACSTD2, TAF1B, TAF2, TANC1, TDG, TENT5B, TFAP2A, TFAP2C, TGS1, TLCD3A, TMEM117,
TMEM168, TMEM40, TMEM43, TMEM79, TMOD3, TMPRSS11F, TMTC3, TP53, TP53RK, TP63, TPRG1, TRAF3IP2, TRAF7, TRIM16, TRIM29, TSR1, TTC27, TUBA1C, TUBB6, TWF1, UBE3C, UCK2, UEVLD, UTP14A, UTP15,
VANGL1, VPS26A, VPS4B, WAPL, WDR26, WDR43, WEE1, XG, XXYLT1, YAP1, YME1L1, YTHDF2, ZDHHC5, ZNF134, ZNF416, ZNF426, ZNF561, ZNF562, ZNF649, ZNF750, ZNF770, ZNF800, ZNF805, ZNF845, ZW10
